Organism: Homo sapiens
Source: ChEA3 tissue library, all tissues
Content: genes co-expressed with the factor in samples of this tissue

Co-expressed genes (300):
CSH2, CSH1, PSG3, CSHL1, PSG11, PSG9, CYP19A1, PSG1, PSG6, GH2, PSG4, PAPPA, PAPPA2, HSD3B1, ADAM12, EBI3, PSG8, TRPV6, GPR78, PSG7, SVEP1, PAGE4, PIK3R6, KISS1, ERVW-1,
TNFRSF13B, GCSAM, SPTLC3, RP11-124L9.2, GPR15, RASA1, FCER2, IL21R, GADL1, PSG5, IKZF2, VGLL3, IRF4, LNPEP, LVRN, FNBP1, ENTPD1, DDHD1, CLEC17A, BCL2, POLR1HASP, COBLL1, SEMA7A, TIGD1, TNFRSF8,
MCOLN2, CD70, CYB5R4, FCRL5, POU2AF1, GTF2IP20, LY75, ANO2, B4GALNT2, ZBTB32, SNX29, HLA-DQA1, KYNU, ZNF471, TUT7, TBC1D29P, RFTN1, TBC1D28, TFEB, TMEM131L, FAM153A, FCRLA, AFF1, SH3TC2, REL,
GOLGA8F, OR7E156P, FAM228B, NSUN4, TBC1D1, ENDOU, SPATA31D5P, NIN, SZT2, ATXN3L, WDFY4, CCDC125, FBXO15, LRRC37A3, KIF2B, SP140, TEX9, ZNF37A, SPATA31D1, RP11-613H2.1, GPR55, TBATA, SPZ1, ISM2, ANKRD33B,
WNT10A, CCDC196, RP11-1023L17.2, ANGPTL6, LRTM3, GARIN5B, DRICH1, TSKS, SPATA31C1, TBC1D3B, LIMD1, LRCH1, DUSP21, ADAM6, CLECL1, TLR10, SPATA31F1, HSPD1P11, RP11-384K6.6, CAPZA3, OR2H1, DNAJB8, RPAP2, CGB3, RP11-486O13.5,
ACKR5, CABS1, OR7E101P, CD80, CD22, DNAJB7, AC130709.1, TEX35, HLA-L, AICDA, CD48, CD79A, RP11-578F21.4, MAP4K1, DACT2, RP11-726G1.1, RP11-360D2.1, GOLGA6L22, GOLGA6D, CCL22, MROH5, TEX44, FAM153B, RP11-104H15.12, HERC1,
AL023806.1, EFCAB3, TACC1, TMCO5B, SPATA31E1, SPEM1, RP11-526D8.7, AKAP13, IKZF3, TMEM191A, C3orf22, FRK, STS, BPIFA3, TTC34, RP11-566K19.5, TTLL8, TMEM191C, IGFL4, CEP152, OR11K1P, LINC00680, GARIN6, GTF2IP12, FAM111B,
SRRM5, CCDC54, POTEC, ACTL7B, PAX5, CCDC171, ALPK1, CDYL2, RP11-505K9.4, RNF133, RNF151, RP11-798K23.3, ZC3H11D, RP11-1379J22.7, PRM1, GARIN3, CCDC169, SPPL2C, GS1-600G8.4, RNF148, DOCK2, TXNDC2, SYNE3, PRR30, TPD52L3,
LRRC37A6P, CALR3, GOLGA6L7, ADAM32, HMGB4, PTPN6, RP11-536C10.3, RP11-100G15.12, HOMER2P1, ODF1, MYCBP2, TEKTIP1, UBE2U, RIMBP3, SPATA3, GOLGA6L2, SPATA31A1, RP11-457D20.2, SMG1P1, EIF2AK3, TCP11, IRF5, HMX3, PRMT2IP, SOFU1,
PRM2, TMEM31, AKR1B15, PTK2B, FSCB, NPIPB6, TRIM4, KIAA1328, TRIM42, RP11-404K5.2, SMCP, C20orf141, H1-7, CSPG4P13, TRIM13, RP11-98J23.1, SPATA31C2, PGK2, GTSF1L, ACSBG2, CCDC185, MKNK2, MYO1G, C20orf173, CD19,
CIITA, ELOA2, CTC-441N14.4, ANXA6, KMT2C, RP11-249L12.1, FAM187B, NPIPB4, RP11-266L9.3, RP11-244K5.6, MYORG, SPMAP1, GARIN4, TBC1D3F, MON2, HIVEP1, LELP1, CCDC188, H2BC12, PPP1R2C, C10orf120, AC008072.1, PRSS51, RP11-455G16.1, ROCK1P1,
HOMER2P2, ARHGAP17, CCDC9, RP11-402G3.5, NOPCHAP1, PGBD2, GOLGA6B, TMEM191B, GOLGA2P11, SPANXN5, TSSK6, SPATA31D3, BIRC6, CR2, CLPB, HTT, CRYBG1, GOLGA6L10, SPATA31A5, OR7E104P, EIF4ENIF1, SLC6A10P, CFLAR, CHI3L2, FAM238B

Transcription factor: ZFAT (zinc finger and AT-hook domain containing)
